abnormal hair follicle morphology
Mus musculus, Mouse Genome Informatics, Mammalian Phenotype annotations of single-gene genotypes

any structural anomaly of the invagination of the epidermis from which the hair shaft develops

Identifier: MP:0000377
Synonyms: abnormal hair follicle structure; hair follicle structure abnormalities
Parent terms: is a abnormal pilosebaceous unit morphology
Child terms with annotated genes: folliculitis (5); absent hair follicles (8); decreased hair follicle number (44); small hair follicles (6); enlarged hair follicles (4); abnormal hair follicle orientation (17); distorted hair follicle pattern (8); hair follicle degeneration (12); abnormal hair follicle development (54); abnormal hair follicle melanin granule morphology (10); abnormal hair follicle bulb morphology (10); abnormal hair follicle infundibulum morphology (5); abnormal hair follicle outer root sheath morphology (13); abnormal hair follicle inner root sheath morphology (15); dilated hair follicle (8); hair follicle comedo (1); increased hair follicle number (3); abnormal piliary canal morphology (10); abnormal hair follicle ostium morphology (1)

Genes whose perturbation gives this phenotype (78):
- Acer1 (alkaline ceramidase 1): Acer1<tm1a(EUCOMM)Wtsi>/Acer1<tm1a(EUCOMM)Wtsi> PMID:27126290
- Acp2 (acid phosphatase 2, lysosomal): Acp2<nax>/Acp2<nax> PMID:15503243
- Adam17 (a disintegrin and metallopeptidase domain 17): Adam17<tm1Imx>/Adam17<tm1Imx> PMID:9812885
- Adamts2 (ADAM metallopeptidase with thrombospondin type 1 motif 2): Adamts2<tm1Prc>/Adamts2<tm1Prc> PMID:11284712
- Ahr (aryl-hydrocarbon receptor): Ahr<tm1Gonz>/Ahr<tm1Gonz> PMID:9396142
- Alo1: Alo1/Alo1<+> PMID:15854131; Alo1/Alo1 PMID:15854131
- Alo2: Alo2/Alo2 PMID:15854131; Alo2/Alo2<+> PMID:15854131
- Asl (argininosuccinate lyase): Asl<tm1Brle>/Asl<tm1Brle> PMID:22081021
- Ass1 (argininosuccinate synthetase 1): Ass1<fold>/Ass1<fold> PMID:20724589; Ass1<bar>/Ass1<bar> PMID:20724589; Ass1<bar>/Ass1<fold> PMID:20724589
- ba (bare): ba/ba
- Bmp7 (bone morphogenetic protein 7): Bmp7<tm1.2Dgra>/Bmp7<tm1.2Dgra> PMID:19127565
- Brca1 (breast cancer 1, early onset): Brca1<tm5.1Cxd>/Brca1<tm5.1Cxd> PMID:19996295
- Cal5: Cal5/Cal5<+>
- Card14 (caspase recruitment domain family, member 14): Card14<em1Maak>/Card14<em1Maak> PMID:39159782; Card14<em1Maak>/Card14<+> PMID:39159782
- Cbs (cystathionine beta-synthase): Cbs<tm1Unc>/Cbs<tm1Unc> PMID:15386278
- Cd34 (CD34 antigen): Cd34<tm1Szk>/Cd34<tm1Szk> PMID:17483328
- Cdsn (corneodesmosin): Cdsn<tm1Mmat>/Cdsn<tm1Mmat> PMID:18436651
- Cers4 (ceramide synthase 4): Cers4<tm1.1Kwi>/Cers4<tm1.1Kwi> PMID:24738593
- Chuk (conserved helix-loop-helix ubiquitous kinase): Chuk<tm1Ver>/Chuk<tm1Ver> PMID:10346820
- Cst6 (cystatin E/M): Cst6<ichq>/Cst6<+> PMID:9212754
- Ctsl (cathepsin L): Ctsl<nkt>/Ctsl<nkt> PMID:10199917; Ctsl<tm1Alpk>/Ctsl<tm1Alpk> PMID:15154914
- Cux1 (cut-like homeobox 1): Cux1<tm1Mbu>/Cux1<tm1Mbu> PMID:11544187; Cux1<tm1Rhsc>/Cux1<tm1Rhsc> PMID:11739170
- Dsg3 (desmoglein 3): Dsg3<bal-Pas>/Dsg3<bal-Pas> PMID:9284099; Dsg3<bal>/Dsg3<bal> PMID:9284099
- Dsg4 (desmoglein 4): Dsg4<lah-J>/Dsg4<lah-J> PMID:10839719
- Edar (ectodysplasin-A receptor): Edar<Tg(OVE1B)Ove>/Edar<Tg(OVE1B)Ove> PMID:2622338
- Egfr (epidermal growth factor receptor): Egfr<tm1Wag>/Egfr<tm1Wag> PMID:7618085; Egfr<tm1.1Dwt>/Egfr<tm1.1Dwt> PMID:18830272
- Elovl3 (ELOVL fatty acid elongase 3): Elovl3<tm1Jaco>/Elovl3<tm1Jaco> PMID:14581464
- Enpp1 (ectonucleotide pyrophosphatase/phosphodiesterase 1): Enpp1<ttw-Ham>/Enpp1<ttw-Ham> PMID:24770645
- Ercc2 (excision repair cross-complementing rodent repair deficiency, complementation group 2): Ercc2<tm1Jhjh>/Ercc2<tm2(ERCC2)Jhjh> PMID:9651581; Ercc2<tm2(ERCC2)Jhjh>/Ercc2<tm2(ERCC2)Jhjh> PMID:9651581
- Far2 (fatty acyl CoA reductase 2): Far2<tm2b(KOMP)Wtsi>/Far2<tm2b(KOMP)Wtsi> PMID:30372477
- Fgf10 (fibroblast growth factor 10): Fgf10<tm1Ska>/Fgf10<tm1Ska> PMID:11062007
- Fgfr2 (fibroblast growth factor receptor 2): Fgfr2<tm3Dsn>/Fgfr2<tm3Dsn> PMID:11180951
- Fig4 (FIG4 phosphoinositide 5-phosphatase): Fig4<plt1>/Fig4<plt1> PMID:17572665
- Foxn1 (forkhead box N1): Foxn1<nu>/Foxn1<nu> PMID:2288204
- Gata3 (GATA binding protein 3): Gata3<jal>/Gata3<jal> PMID:10439272
- Grhl1 (grainyhead like transcription factor 1): Grhl1<tm1Jane>/Grhl1<tm1Jane> PMID:18288204
- hl (hair loss): hl/hl PMID:13675267
- Hr (Hr, lysine demethylase and nuclear receptor corepressor): Hr<rh-bmh>/Hr<rh-bmh> PMID:15010296; Hr<rhsl>/Hr<rhsl> PMID:15955095; Hr<USP>/Hr<USP> PMID:7640630; 3 more
- Igf1r (insulin-like growth factor I receptor): Igf1r<tm1Arge>/Igf1r<tm1Arge> PMID:8402901
- Itgb6 (integrin beta 6): Itgb6<tm1Des>/Itgb6<tm1Des> PMID:8666675
- Kdm7a (lysine (K)-specific demethylase 7A): Kdm7a<tm1a(EUCOMM)Wtsi>/Kdm7a<tm1a(EUCOMM)Wtsi> PMID:24721909
- Krt17 (keratin 17): Krt17<tm1Cou>/Krt17<tm1Cou> PMID:12050118
- Krt25 (keratin 25): Krt25<Re>/Krt25<Re> PMID:17920809
- Krt71 (keratin 71): Krt71<rco3>/Krt71<rco3> PMID:14632181; Krt71<Cal4>/?; Krt71<Ca-Rin>/? PMID:14573483
- Krt75 (keratin 75): Krt75<tm1Der>/Krt75<tm1Der> PMID:17851587
- Ksr1 (kinase suppressor of ras 1): Ksr1<tm1Kole>/Ksr1<tm1Kole> PMID:12874031
- Lef1 (lymphoid enhancer binding factor 1): Lef1<tm1Rug>/Lef1<tm1Rug> PMID:7958926
- Lmna (lamin A): Lmna<tm1.1Otin>/Lmna<tm1.1Otin> PMID:22030750
- Mir205 (microRNA 205): Mir205<tm1.2Yir>/Mir205<tm1.2Yir> PMID:23974039
- Mitf (melanogenesis associated transcription factor): Mitf<mi-vit>/Mitf<mi-vit> PMID:3578491
- Mpzl3 (myelin protein zero-like 3): Mpzl3<rc>/Mpzl3<rc> PMID:15482472
- Mysm1 (myb-like, SWIRM and MPN domains 1): Mysm1<tm1a(KOMP)Wtsi>/Mysm1<tm1a(KOMP)Wtsi> PMID:24721909
- Noa (Naruto Otsuka atrichia): Noa/Noa<+>
- Oat (ornithine aminotransferase): Oat<rhg>/Oat<rhg>
- olt (oligotriche): olt/olt PMID:19002527
- Plcd1 (phospholipase C, delta 1): Plcd1<tm1Tta>/Plcd1<tm1Tta> PMID:12805213
- Prickle1 (prickle planar cell polarity protein 1): Prickle1<tm1.2Asw>/Prickle1<tm1.2Asw> PMID:25190059
- Prss8 (serine protease 8 (prostasin)): Prss8<fr>/Prss8<tm1.1Hum> PMID:20201958
- Rhbdf2 (rhomboid 5 homolog 2): Rhbdf2<cub>/Rhbdf2<cub> PMID:28655741; Rhbdf2<em2Mvw>/Rhbdf2<em2Mvw> PMID:28655741; Rhbdf2<cub>/Rhbdf2<cub> PMID:29116018
- Scd1 (stearoyl-Coenzyme A desaturase 1): Scd1<ab>/Scd1<ab>; Scd1<ab-Xyk>/Scd1<ab-Xyk> PMID:15278437; Scd1<ab-2J>/Scd1<ab-2J> PMID:10854228
- Sgk3 (serum/glucocorticoid regulated kinase 3): Sgk3<fz-ica>/Sgk3<fz-ica> PMID:16026577; Sgk3<ypc>/Sgk3<ypc> PMID:15871460; Sgk3<fz>/Sgk3<fz>
- Shar: Shar/Shar<+>
- Sharpin (SHANK-associated RH domain interacting protein): Sharpin<cpdm>/Sharpin<cpdm> PMID:8362989
- Shh (sonic hedgehog signaling molecule): Shh<tm1Amc>/Shh<tm1Amc> PMID:9768360
- Sox18 (SRY (sex determining region Y)-box 18): Sox18<Ra>/Sox18<+> PMID:13989207; Sox18<Ra-Op>/Sox18<+>
- Spink5 (serine peptidase inhibitor, Kazal type 5): Spink5<tm1Hov>/Spink5<tm1Hov> PMID:15619623
- Tgfa (transforming growth factor alpha): Tgfa<tm1Unc>/Tgfa<tm1Unc> PMID:8477445
- thnh: thnh/thnh
- Tm9sf4 (transmembrane 9 superfamily member 4): Tm9sf4<tm1a(KOMP)Wtsi>/Tm9sf4<tm1a(KOMP)Wtsi> PMID:24721909
- Tmprss6 (transmembrane serine protease 6): Tmprss6<tm1Otin>/Tmprss6<tm1Otin> PMID:18523150
- Trps1 (transcriptional repressor GATA binding 1): Trps1<tm1Ymur>/Trps1<tm1Ymur> PMID:17997399
- Twist2 (twist basic helix-loop-helix transcription factor 2): Twist2<tm1(cre)Dor>/Twist2<tm1(cre)Dor> PMID:12553906
- Ve (velvet coat): Ve/Ve<+>
- Xlhl: Xlhl/Xlhl<+>; Xlhl/Y
- Xpc (xeroderma pigmentosum, complementation group C): Xpc<tm1Ecf>/Xpc<tm1Ecf> PMID:17127714
- Zdhhc13 (zinc finger, DHHC domain containing 13): Zdhhc13<Gt(AC0492)Wtsi>/Zdhhc13<Gt(AC0492)Wtsi> PMID:20548961
- Zdhhc21 (zinc finger, DHHC domain containing 21): Zdhhc21<dep>/Zdhhc21<dep> PMID:791749
- Zmpste24 (zinc metallopeptidase, STE24): Zmpste24<tm1Otin>/Zmpste24<tm1Otin> PMID:11923874

Further genes annotated to more specific terms (85):
Itgb2, crhx, Ets2, Fgf20, Akt1, Igf1, Stag1, Cyp26b1, Ngfr, Trex1, gdn, Aft, Lrig1, Celsr1, Kl, snthr2, Vdr, Ctnnb1, St14, Itpa, Tmem79, B4galt1, Nog, Aars1, Liph,
Ift27, Cask, Irf6, Pygo2, Myo5a, Herc3, Gorab, Atr, Tyr, Awat2, Pnn, Ncoa6, Traf6, Ryr1, Trpv3, Cd109, Gk5, Lbr, snthr, Pex3, Rela, Bmal1, Lncpint, Lyst, Pfkl,
Edaradd, Fbxo11, Eda, Foxe1, Fa2h, Runx2, Dsc1, Bcl2, Mpv17, Sp6, pf, Gsdma3, Raf1, Pds5a, Gab1, Sfn, Lhx2, Ppard, Slc30a4, Slc27a4, Cisd2, Tal1, Ppp2r5a, Trp63, Lama5,
Mta2, Lgr4, Lrp4, Adamts20, Fzd6, Sox10, Nedd4, Sav1, En1, Pkp3
